Organism: Homo sapiens
Source: Harmonizome dataset COSMIC Cell Line Gene Mutation Profiles
Set type: cell line
Association: gene-cell line associations by mutation of gene in cell line
Measurement: gene mutation by data aggregation

Genes (231):
USP54, URGCP, UPF3A, GALM, IP6K3, KMT2C, LAIR1, GUCY1B1, ADAMTS1, CELSR2, H1-3, TMEM63A, ZNF250, ZBTB39, P4HB, OSMR, FAM204A, ZFPM2, FREM2, TEX38, PCNX2, MPDZ, ARHGDIA, SYT16, MUC5B,
ZWILCH, METTL17, GLI2, FAM219A, TLR3, PCDHGA12, SPEF2, MELTF, CYP2A7, NIBAN3, CEP72, ZNF709, DOCK8, IRGC, NPHS1, SKIC3, FRG2C, MRPL4, TP53, CPLANE2, RNF10, H1-2, PKHD1, ALDH1L2, CCDC102B,
GABRB2, WASF2, CIT, CSN2, PIEZO2, PTPN13, SERPINA1, MEFV, CHD9, ITK, RIMS1, DDX60, SPRY4, MYH7B, STS, CDH23, RRBP1, HOXD8, ADD2, SNAI1, MYT1L, AFF1, VWC2L, NOX1, SHC1,
TNFRSF10A, CACNA1H, ISM2, RELN, SLC28A2, GCNT2P1, TRIB2, ZNF534, NIPSNAP3A, WNT2, EMILIN3, ZNF423, PDXDC1, PRF1, EXPH5, SPATA3, HLA-C, SLC9A5, SLC38A11, DELE1, HK2, DAD1, UGT1A7, PTPRO, TOGARAM2,
MUC5AC, OR4A15, P2RX5, SRSF10, KIAA1671, OR4N2, CMTR1, PCDHB5, AK7, LDB3, UBE2E2, LILRB1, TDG, ATAD5, PSMC2, IL21R, CAV1, HDLBP, RMND5A, LRP1, POLR2M, ANTXR1, ITLN1, UBE2D3, CCAR1,
ARHGAP44, NFKB1, POTEF, APOL4, TRANK1, RIOK2, HLA-B, NCOA1, LPIN3, PKD1L1, ALDH1L1, TREML4, DIS3L2, PPP2R1A, DHRS4L2, CHD4, SLC28A1, ASCC1, CACNA1D, SUPT5H, WDR7, RPE, ZCCHC12, OPRD1, ABCC5,
GRIN3A, MAP3K2, PLCH2, ESPN, OR2A25, RNF32, PDIA5, PDGFC, MYH7, EIF2B5, ZNF273, MAST3, MAPK6, MARCHF5, ANKLE2, WDR72, FLG2, DHX57, NCKAP5, CELSR3, GATB, GTPBP8, CRABP1, HSPA2, GON4L,
MMP9, CLCN7, AKT1, TNFSF8, NUS1, TRIM33, PGLS, CDC42BPB, STAB1, CLEC2A, ASAH1, MAN2B2, PLEKHN1, WIZ, CYP17A1, ZPBP2, ZNF764, FBXO21, GZMM, LAMC3, TANC1, TUBB1, TTN, ABHD13, PIP4K2A,
APC2, SRRM4, STXBP2, MUC4, CEP250, CERCAM, SLC7A2, CERT1, ZFHX4, TUBA3E, XCL1, HDAC3, DNAJC1, PYM1, ALPK1, GCOM1, MFSD6, FGD6, CFAP45, CHL1, PLXNA4, MNT, WDR76, YAE1, DCST2,
ABCA13, GOLGB1, COL7A1, DNAH14, HNRNPCL1, LYST

Gene list: OV-17R
cell line derived from ovary (Catalogue of Somatic Mutations In Cancer)
